Organism: Danio rerio
Source: Alliance of Genome Resources curated wild-type expression
Aspect: zebrafish anatomy

Genes expressed here (3):
- anxa4 (annexin A4): (Larval:Protruding-mouth, RNA in situ) PMID:25176043
- sox9b (SRY-box transcription factor 9b): (Larval:Protruding-mouth, RNA in situ) PMID:22537488; (Larval:Protruding-mouth, RNA in situ) PMID:22719264
- hhex (hematopoietically expressed homeobox): (Larval:Protruding-mouth, RNA in situ) PMID:31697936

Structure: extrahepatic duct
Bile duct that collects from the intrahepatic ducts and feeds into the common bile duct.
Identifier: ZFA:0005170
Parent terms: is a digestive system duct; part of hepatic duct
